Organism: Homo sapiens
Source: Enrichr library CellMarker Augmented 2021
Set type: marker genes of a cell type
Resource: http://biocc.hrbmu.edu.cn/CellMarker/

Genes (100):
MS4A14, SPI1, FCER1G, JAML, NCF1B, SIGLEC5, CXCR2, FCRL6, LILRA3, CCR5, SIGLEC7, TYROBP, RNASE6, AQP9, FCGR3A, MS4A6A, FCGR1CP, SLA, FCGR2C, GIMAP5, CXCR2P1, CD14, NCF1, CCR1, CSF3R,
CEACAM3, SIGLEC9, LILRB3, SLC11A1, ITGAX, VNN2, FCGR1A, FCGR2B, CD300C, C3AR1, NCF4, MS4A7, S100A8, CLEC10A, CTSS, AIF1, AOAH, C1QA, IGSF6, CLEC7A, CEACAM4, ADGRE3, CD163, C5AR1, CLEC12A,
CXCR1, LYZ, CD300LB, CSF1R, MNDA, NFAM1, S100A9, SIGLEC1, FPR2, LILRA1, C1orf162, FPR1, HCK, MPEG1, FGR, CD300A, MS4A4A, GIMAP4, NCF2, RGS18, PILRA, DPEP2, TREM1, FGL2, HK3,
P2RY13, FCGR2A, LRRC25, FCN1, FCGR3B, ITGAM, TLR2, LILRA5, TLR8, SIRPB2, VSIG4, CYTH4, CYBB, MYO1F, PTAFR, LY86, CD300E, NCF1C, CD86, CLEC4D, S100A12, LILRA6, CD300LF, LILRB2, CLEC4A

Gene set: CD14++CD16- monocyte:Blood
